microRNA set: NONMMUG039880
Species: Mus musculus
Database: miEAA, NPInter mature

microRNAs (9):
- mmu-miR-449b
- mmu-miR-103-3p
- mmu-miR-34c-5p
- mmu-miR-449c-5p
- mmu-miR-217-5p
- mmu-miR-497a-5p
- mmu-miR-449a-5p
- mmu-miR-34b-5p
- mmu-miR-107-3p
